# Regulation of Dendritic Cell Antigen Processing and Presentation (GO:0002604)

Organism: Homo sapiens
Source: Enrichr library GO Biological Process 2026
Set type: genes annotated to a Gene Ontology biological process
Resource: http://www.geneontology.org/

Genes (9):
CCL19, CCL21, CCR7, CD68, FCGR2B, NOD1, NOD2, SLC11A1, THBS1
